ABHD1 (Homo sapiens): relations recorded in MSigDB transcription factor motif sets

ABHD1 has its expression controlled by EGR1; EGR2; EGR3; GTF3A; PAX4; SP1; YY1.